Organism: Homo sapiens
Source: DisGeNET, all sources
Class: Disease or Syndrome

Score 0.3 or more (4):
HLA-B, IL12B, MLX, NOS2

Score 0.1 to 0.3 (20):
IL6 RPS9 DDR1 ATF6B CYP21A2 PTK2B HLA-DOB MSH5 PCSK5 TNF TNXB PRRC2A EHMT2 FRMD4A POLR1HASP KLHL33 PSORS1C1 SAPCD1 MSH5-SAPCD1 EHMT2-AS1

Score below 0.1, mostly text-mined (112):
- CRP (C-reactive protein)
- HLA-DRB1 (major histocompatibility complex, class II, DR beta 1)
- SMUG1 (single-strand-selective monofunctional uracil-DNA glycosylase 1)
- PTX3 (pentraxin 3)
- GCA (grancalcin)
- RBM45 (RNA binding motif protein 45)
- ACR (acrosin)
- FCGR2A (Fc gamma receptor IIa)
- FCGR3A (Fc gamma receptor IIIa)
- HLA-A (major histocompatibility complex, class I, A)
- HLA-DQA1 (major histocompatibility complex, class II, DQ alpha 1)
- IL6R (interleukin 6 receptor)
- HLA-DPB1 (major histocompatibility complex, class II, DP beta 1)
- IL10 (interleukin 10)
- IL23A (interleukin 23 subunit alpha)
- MICA (MHC class I polypeptide-related sequence A)
- FGF2 (fibroblast growth factor 2)
- FGF13 (fibroblast growth factor 13)
- MTOR (mechanistic target of rapamycin kinase)
- HSPD1 (heat shock protein family D (Hsp60) member 1)
- S100A8 (S100 calcium binding protein A8)
- VCAM1 (vascular cell adhesion molecule 1)
- VEGFA (vascular endothelial growth factor A)
- LILRB3 (leukocyte immunoglobulin like receptor B3)
- PTPN22 (protein tyrosine phosphatase non-receptor type 22)
- NOD2 (nucleotide binding oligomerization domain containing 2)
- ADA (adenosine deaminase)
- AGER (advanced glycosylation end-product specific receptor)
- AIC (Aicardi syndrome)
- ALB (albumin)
- ANGPT1 (angiopoietin 1)
- CD59 (CD59 molecule (CD59 blood group))
- CHI3L1 (chitinase 3 like 1)
- EGR1 (early growth response 1)
- ESR1 (estrogen receptor 1)
- F5 (coagulation factor V)
- FN1 (fibronectin 1)
- CXCL1 (C-X-C motif chemokine ligand 1)
- HLA-DOA (major histocompatibility complex, class II, DO alpha)
- HLA-DPA1 (major histocompatibility complex, class II, DP alpha 1)
- HMGB1 (high mobility group box 1)
- HSPA4 (heat shock protein family A (Hsp70) member 4)
- IFNA1 (interferon alpha 1)
- IFNA13 (interferon alpha 13)
- IFNG (interferon gamma)
- IL1A (interleukin 1 alpha)
- IL1B (interleukin 1 beta)
- IL1RN (interleukin 1 receptor antagonist)
- IL2 (interleukin 2)
- IL4 (interleukin 4)
- CXCL8 (C-X-C motif chemokine ligand 8)
- IL12A (interleukin 12A)
- IL12RB1 (interleukin 12 receptor subunit beta 1)
- IL12RB2 (interleukin 12 receptor subunit beta 2)
- IL17A (interleukin 17A)
- CXCL10 (C-X-C motif chemokine ligand 10)
- ITGA2B (integrin subunit alpha 2b)
- ITGB3 (integrin subunit beta 3)
- JAK2 (Janus kinase 2)
- LAMP2 (lysosome associated membrane protein 2)
- LEP (leptin)
- MEF2A (myocyte enhancer factor 2A)
- MICB (MHC class I polypeptide-related sequence B)
- MMP2 (matrix metallopeptidase 2)
- MMP3 (matrix metallopeptidase 3)
- MMP9 (matrix metallopeptidase 9)
- MPO (myeloperoxidase)
- MTHFR (methylenetetrahydrofolate reductase)
- MYD88 (MYD88 innate immune signal transduction adaptor)
- NFKBIL1 (NFKB inhibitor like 1)
- SERPINE1 (serpin family E member 1)
- PDCD1 (programmed cell death 1)
- PF4 (platelet factor 4)
- PON1 (paraoxonase 1)
- MOK (MOK protein kinase)
- RPL17 (ribosomal protein L17)
- S100A12 (S100 calcium binding protein A12)
- CCL2 (C-C motif chemokine ligand 2)
- CCL5 (C-C motif chemokine ligand 5)
- SELP (selectin P)
- SNCA (synuclein alpha)
- STAT3 (signal transducer and activator of transcription 3)
- ABCC8 (ATP binding cassette subfamily C member 8)
- TRBV20OR9-2 (T cell receptor beta variable 20/OR9-2 (non-functional))
- TRD (T cell receptor delta locus)
- TRG (T cell receptor gamma locus)
- TIMP1 (TIMP metallopeptidase inhibitor 1)
- TLR4 (toll like receptor 4)
- TNFRSF1B (TNF receptor superfamily member 1B)
- TPI1 (triosephosphate isomerase 1)
- TNFSF13 (TNF superfamily member 13)
- TNFSF9 (TNF superfamily member 9)
- TMSB10 (thymosin beta 10)
- HDAC9 (histone deacetylase 9)
- SPATA2 (spermatogenesis associated 2)
- FSTL3 (follistatin like 3)
- ANP32B (acidic nuclear phosphoprotein 32 family member B)
- NAAA (N-acylethanolamine acid amidase)
- ADA2 (adenosine deaminase 2)
- SGTB (small glutamine rich tetratricopeptide repeat co-chaperone beta)
- SEMA6A (semaphorin 6A)
- EEFSEC (eukaryotic elongation factor, selenocysteine-tRNA specific)
- COL18A1 (collagen type XVIII alpha 1 chain)
- TUBA1C (tubulin alpha 1c)
- ABCC11 (ATP binding cassette subfamily C member 11)
- IL17F (interleukin 17F)
- RIPPLY2 (ripply transcriptional repressor 2)
- LYPD4 (LY6/PLAUR domain containing 4)
- IL23R (interleukin 23 receptor)
- WG (Wegener granulomatosis)
- LINC01672 (long independently transcribed non-coding RNA 1672)
- RPL17-C18orf32 (RPL17-C18orf32 readthrough)

Disease: Takayasu Arteritis
UMLS: C0039263
